Disease: CSF1R-related brain malformation and osteopetrosis
Species: Rattus norvegicus
Database: Alliance of Genome Resources disease annotations
Description: A neuroaxonal dystrophy that has material basis in heterozygous mutations in CSF1R and causes adult-onset leukoencephalopathy with axonal spheroids and pigmented glia, characterized by progressive cognitive and motor impairment and seizures in the fourth to fifth decade of life.
Identifier: DOID:0070343
Synonyms: infantile osteopetrosis and neuronal storage disease; osteopetrosis and infantile neuroaxonal dystrophy; osteoporosis and infantile neuroaxonal dystrophy; prenatal axonal dystrophy and osteopetrosis
Parent terms: is a osteopetrosis; is a neuroaxonal dystrophy
Evidence codes: IEA electronic annotation

Associated genes (1):
- Csf1r (colony stimulating factor 1 receptor): implicated via orthology, IEA based on csf1ra (Dre)
